BASAN syndrome
Xenopus tropicalis, Alliance of Genome Resources disease annotations

An ectodermal dysplasia that is characterized by neonatal blisters and milia and congenital absence of dermatoglyphics on the hands and feet.

Identifier: DOID:0080725
Synonyms: ADERMATOGLYPHIA WITH CONGENITAL FACIAL MILIA AND ACRAL BLISTERS, DIGITAL CONTRACTURES, AND NAIL ABNORMALITIES; ECTODERMAL DYSPLASIA, ABSENT DERMATOGLYPHIC PATTERN, CHANGES IN NAILS, AND SIMIAN CREASE; ectodermal dysplasia, absent dermatoglyphics
Parent terms: is a ectodermal dysplasia; is a Malformed Nails
Evidence codes: IEA electronic annotation

Associated genes (1):
- smarcad1 (SNF2 related chromatin remodeling ATPase with DExD box 1): implicated via orthology, IEA based on SMARCAD1 (Hsa)
